Organism: Homo sapiens
Source: Enrichr library CellMarker Augmented 2021
Set type: marker genes of a cell type
Resource: http://biocc.hrbmu.edu.cn/CellMarker/

Genes (17):
CCR3, CD14, CD33, CD69, CEACAM8, CXCL8, FCGR3A, FCGR3B, FUT4, IL13, IL3RA, IL4, IL5, IL5RA, ITGAM, ITGAX, SIGLEC8

Gene set: Eosinophil:Peripheral Blood
